# developmental and epileptic encephalopathy 47

Organism: Rattus norvegicus
Source: Alliance of Genome Resources disease annotations
Evidence codes: IEA electronic annotation

A developmental and epileptic encephalopathy characterized by onset in the first days or weeks of life of intractable seizures, developmental regression after seizure onset, intellectual disability, and neurologic impairment that has material basis in heterozygous mutation in the FGF12 gene on chromosome 3q28.

Associated genes (9):
- Fgf12 (fibroblast growth factor 12): implicated via orthology, IEA based on FGF12 (Hsa), bnl (Dme)
- Fgf3 (fibroblast growth factor 3): implicated via orthology, IEA based on bnl (Dme)
- Fgf10 (fibroblast growth factor 10): implicated via orthology, IEA based on bnl (Dme)
- Fgf22 (fibroblast growth factor 22): implicated via orthology, IEA based on bnl (Dme)
- Fgf7 (fibroblast growth factor 7): implicated via orthology, IEA based on bnl (Dme)
- Fgf16 (fibroblast growth factor 16): implicated via orthology, IEA based on bnl (Dme)
- Fgf5 (fibroblast growth factor 5): implicated via orthology, IEA based on bnl (Dme)
- Fgf6 (fibroblast growth factor 6): implicated via orthology, IEA based on bnl (Dme)
- Fgf13 (fibroblast growth factor 13): implicated via orthology, IEA based on bnl (Dme)

Identifier: DOID:0080425
Synonyms: DEE47; early infantile epileptic encephalopathy 47; EIEE47
Parent terms: is a early infantile epileptic encephalopathy; is a autosomal dominant disease; is a developmental and epileptic encephalopathy
